Disease: Differentiation syndrome due to and following chemotherapy co-occurrent with acute promyelocytic leukemia
Species: Homo sapiens
Database: DisGeNET, all sources
UMLS: C1960458
Class: Disease or Syndrome

Score below 0.1, mostly text-mined (12):
- AHR (aryl hydrocarbon receptor)
- ANPEP (alanyl aminopeptidase, membrane)
- CDKN2B (cyclin dependent kinase inhibitor 2B)
- CYP1A2 (cytochrome P450 family 1 subfamily A member 2)
- DDIT3 (DNA damage inducible transcript 3)
- ATN1 (atrophin 1)
- CXCL2 (C-X-C motif chemokine ligand 2)
- IL6 (interleukin 6)
- MMP2 (matrix metallopeptidase 2)
- PDGFRB (platelet derived growth factor receptor beta)
- WDR26 (WD repeat domain 26)
- NCF1 (neutrophil cytosolic factor 1)
